# PITUITARY DWARFISM I

Organism: Homo sapiens
Source: DisGeNET, all sources
Class: Congenital Abnormality

Score 0.3 or more (9):
- GH1 (growth hormone 1)
- POC1A (POC1 centriolar protein A)
- XRCC4 (X-ray repair cross complementing 4)
- WDR4 (WDR4 tRNA N7-guanosine methyltransferase non-catalytic subunit)
- LARP7 (La ribonucleoprotein 7, transcriptional regulator)
- TRAIP (TRAF interacting protein)
- GMNN (geminin DNA replication inhibitor)
- ERCC4 (ERCC excision repair 4, endonuclease catalytic subunit)
- RNPC3 (RNA binding region (RNP1, RRM) containing 3)

Score 0.1 to 0.3 (6):
GHRH BRCA2 CRIPT CSHL1 DNA2 LIG4

Score below 0.1, mostly text-mined (10):
- RTTN (rotatin)
- PCNT (pericentrin)
- GHRHR (growth hormone releasing hormone receptor)
- IGF1 (insulin like growth factor 1)
- ORC1 (origin recognition complex subunit 1)
- KATNB1 (katanin regulatory subunit B1)
- PLK4 (polo like kinase 4)
- CPAP (centrosome assembly and centriole elongation protein)
- CDT1 (chromatin licensing and DNA replication factor 1)
- NSMCE2 (NSE2 SUMO ligase component of SMC5/6 complex)

UMLS: C0342573
